# 2-dehydro-3-deoxyglucarate aldolase activity

Organism: Escherichia coli K-12
Source: Gene Ontology annotations
Aspect: molecular function
Evidence codes: IDA direct assay; IEA electronic annotation

Catalysis of the reaction: 2-dehydro-3-deoxy-D-glucarate = pyruvate + tartronate semialdehyde.

Genes annotated directly (1):
- garL (alpha-dehydro-beta-deoxy-D-glucarate aldolase): enables, IDA PMID:9772162; IEA

Identifier: GO:0008672
Parent terms: is a aldehyde-lyase activity
